mRNA alternative polyadenylation
Dictyostelium discoideum, Gene Ontology annotations

The process of generating multiple mRNA molecules with variable 3'-end length formation from a given pre-mRNA by differential use of cleavage and polyadenylation signals (pA signals).

Identifier: GO:0110104
Parent terms: is a mRNA 3'-end processing
Aspect: biological process
Evidence codes: ISS sequence or structural similarity

Genes annotated directly (1):
- DDB_G0269370 (NUDIX hydrolase family protein): involved in, ISS
